glucose 6-phosphate metabolic process
Pseudomonas aeruginosa PAO1, Gene Ontology annotations

The chemical reactions and pathways involving glucose 6-phosphate, a monophosphorylated derivative of glucose with the phosphate group attached to C-6.

Identifier: GO:0051156
Synonyms: glucose 6-phosphate metabolism
Parent terms: is a organophosphate metabolic process; is a carbohydrate derivative metabolic process
Child terms with annotated genes: pentose-phosphate shunt (8)
Aspect: biological process
Evidence codes: IBA biological aspect of ancestor; IEA electronic annotation

Genes annotated directly (2):
- pgi (glucose-6-phosphate isomerase): involved in, IBA
- glk (glucokinase): involved in, IEA

Further genes annotated to more specific terms (8):
- PA5439 (glucose-6-phosphate 1-dehydrogenase)
- tal (transaldolase B)
- ppgL (gluconolactonase PpgL)
- rpiA (ribose-5-phosphate isomerase A)
- rpe (ribulose-phosphate 3-epimerase)
- tktA (transketolase)
- zwf (glucose-6-phosphate 1-dehydrogenase)
- pgl (6-phosphogluconolactonase)
